Organism: Homo sapiens
Source: DSigDB
Evidence: ChEMBL activity

Targets (2):
- KMT2A (lysine methyltransferase 2A): Potency 25118.9 nM
- MEN1 (menin 1): Potency 25118.9 nM

Compound: Sinensetin
